# regulation of telomere maintenance via telomerase

Organism: Macaca mulatta
Source: Gene Ontology annotations
Aspect: biological process
Evidence codes: IBA biological aspect of ancestor; IEA electronic annotation

Any process that modulates the frequency, rate or extent of the addition of telomeric repeats by telomerase.

Genes annotated directly (4):
- TERF2 (telomeric repeat binding factor 2): involved in, IBA; IEA
- ATM (ATM serine/threonine kinase): involved in, IEA
- TNKS (tankyrase): involved in, IEA
- POT1 (protection of telomeres 1): involved in, IBA; IEA

Further genes annotated to more specific terms (20):
ACD, CCT2, CCT7, CDK3, CTC1, DCP2, EXOSC10, FBXO4, GNL3L, HNRNPA1, HNRNPU, NAT10, PARN, PIF1, SOX7, STN1, TERF1, TINF2, TNKS2, TP53

Identifier: GO:0032210
Parent terms: is a regulation of telomere maintenance via telomere lengthening; is a regulation of DNA biosynthetic process
Regulates: regulates telomere maintenance via telomerase
Child terms with annotated genes: negative regulation of telomere maintenance via telomerase (17); positive regulation of telomere maintenance via telomerase (9)
